Disease: Stevens-Johnson Syndrome
Species: Homo sapiens
Database: DisGeNET, all sources
UMLS: C0038325
Class: Disease or Syndrome

Score 0.3 or more (30):
HLA-B, HLA-A, HLA-C, PTGER3, PARP1, ALB, CAV1, CSF3, CTNNB1, EP300, IFNA2, IFNG, MIF, NEDD4, NOS2, NUCB1, PML, PSMC5, PTGIS, RB1, VCP, CUL4A, CUL1, ELMO1, RBX1,
IKZF1, CELF2, COPS5, FBXO6, DERL1

Score 0.1 to 0.3 (9):
- NFKBIZ (NFKB inhibitor zeta)
- HSPG2 (heparan sulfate proteoglycan 2)
- POU5F1 (POU class 5 homeobox 1)
- TCF19 (transcription factor 19)
- DDX39B (DExD-box helicase 39B)
- PSORS1C1 (psoriasis susceptibility 1 candidate 1)
- UMAD1 (UBAP1-MVB12-associated (UMA) domain containing 1)
- PSORS1C3 (psoriasis susceptibility 1 candidate 3)
- ATP6V1G2-DDX39B (ATP6V1G2-DDX39B readthrough (NMD candidate))

Score below 0.1, mostly text-mined (28):
GNLY FASLG CYP2C9 CYP3A4 TLR3 AKR1B1 FAS TPP1 COX8A CYP2C19 EGFR EPHX1 FDXR CCR10 HLA-DRB1 IL4R IL13 IL15 MMP2 MMP9 ABCB1 SCN1A TGM1 BAG6 ABCB6
CCL27 HCP5 MICA
